Organism: Homo sapiens
Source: DisGeNET, all sources
Class: Finding

Score 0.1 to 0.3 (7):
DDOST ENG NPHS1 WT1 NPHS2 APOL1 AXDND1

Disease: Nephrotic range proteinuria
UMLS: C0445118
